Organism: Arabidopsis thaliana
Source: Plant Cistrome DAP-seq (O'Malley et al. 2016) (part 2 of 2)
Assay: DAP-seq on PCR-amplified, unmethylated leaf genomic DNA
Peaks: 14724
Target rule: peak summit from 1,000 bp upstream to 200 bp downstream of the gene start

Genes with a peak near their start, continued:
GASA5, CYP79C2, AT3G26560, PUP5, AT3G22072, AT1G77890, AT4G06536, MKS1, AT4G37860, AT1G05805, AT1G64760, AT5G59770, MIR418, AT5G55140, WRKY29, TUB9, AT1G03280, PWD, GSL1, SYP23, MEE5, AT2G38420, AT2G38410, PAP19, AT5G57910,
AT5G26010, AT1G12070, UBC1, AT3G03726, AT1G72010, PPCK1, ATBFRUCT1, MYB26, ADS2, AT5G59390, AT4G26365, HB23, AT3G50120, AT5G55980, AT2G16881, AT4G19050, AT5G16720, NAC090, AGL43, AT5G02760, AT1G70040, SLAH2, EDA3, SDR1, SKU5,
AT4G38495, AT1G09665, AT5G22850, AT1G22010, AT5G28642, AT2G32310, AT4G11430, CYB-1, AT3G43490, AT1G09320, PCR11, AT5G57060, AT2G18465, AT3G66652, HK2, AT5G64343, AT4G31290, WRKY25, AT5G01030, AT1G33475, SCPL45, AT2G03410, AT1G44790, AT3G50810, AT2G15440,
IQD14, ZML1, MS5, AT5G51470, AT1G74453, LGT8, KLCR2, RTNLB3, AT2G42100, RBL15, EXPA14, AT1G28740, AT5G46810, AT1G62880, AT1G78890, AT5G25280, AT1G57850, MIR167c, AT1G44050, AT4G15430, chx28, AT4G04957, AT4G28100, LBD16, RAD9,
EDA21, AT5G10040, AT4G09647, ECT9, CCP2, GLR3.5, AT4G33440, AT4G31136, AT4G18580, AT3G53690, AT4G15080, AT4G36470, LOJ, AT3G14172, AT1G78880, SSL1, AT3G57590, AT1G51970, AT1G26720, AT1G16310, MIR166b, AT3G59765, Hrd1B, KRP6, XYL4,
AT5G09460, HSA32, ALPHA-SNAP1, CAND1, AT2G15830, AT4G36270, AT5G44910, AT3G24542, AT3G32036, AT5G48460, AT5G35470, AT3G57310, AT3G17580, ANNAT2, AT5G07580, AT2G17990, ABCI9, AT1G61840, SCRL9, AT1G01570, EMB3011, AT5G67000, AT1G76800, Fes1A, AT3G48180,
AT2G16595, AT2G40116, AT1G56190, AT2G23520, NF-YB12, AT3G01310, AT2G25970, ARSK1, AT3G11600, MIR158b, AT2G26160, AT4G14746, GL3, AT5G49950, LCR42, UGT76C2, EXPB3, AT3G16180, AT1G72960, AT5G46080, TPPE, SK41, ARAC9, AT2G35540, AT3G49051,
KNAT7, AT2G39851, AT3G21390, MORF9, AT1G45180, EC1.3, DPBF2, AT1G14600, AT1G08035, CBL7, AT4G32860, AT2G04034, TOC120, AT5G43745, AT3G12950, AT5G26330, FMO, RLP29, CYP76C3, AT1G20270, RAD51B, NUDT18, AT1G63660, AT1G68230, AT4G34560,
RPS14, AT2G34655, MINE1, CASP, AT1G19430, NIK3, AT4G09950, PUM23, RLP38, AT4G16800, AT1G74050, TIP1;3, ICK3, iqd33, emb1997, TIM17-2, AT1G02020, AT4G19010, AT4G10613, PUX4, SUVH5, BB, AT4G18520, PUX1, BETA-OHASE 1,
UGT84A2, AT5G42930, AT3G03626, AT1G43005, ROS4, AT1G50470, LCR54, AT4G27620, AT1G05640, MYB50, AT1G68430, AT5G50011, DGL, AT1G19340, ATCS, AT1G10020, AT5G24460, AT1G49520, AT1G16760, VPS28-1, TRB2, AT1G48750, AT2G16955, AT3G07290, AT4G18870,
AT5G17590, AT1G55550, AT1G69610, AT5G56365, AT2G32110, GulLO3, AT1G50110, EDA12, LUH, AT1G68920, GRF6, RPS28, PHV, GONST4, ERD1, AT1G08890, NRT1.9, AT4G27585, AT1G20210, AT1G07850, AT1G67590, PHB7, AT1G77040, ULT2, TLP8,
AT1G50570, AT3G49350, AT4G32924, AT1G18460, AT4G11211, AT4G22160, AT3G21371, GMI1, AT5G53790, AT3G28925, AT5G63930, AT1G28760, AT5G66710, PCME, AT5G38070, AT3G23960, ENGase85B, AT4G22440, SPS2F, NHL25, HSP70, scpl10, H2AXA, AT3G54780, AT4G36660,
AT2G28270, SCRL20, GSTL3, MKK6, AT1G53030, AT1G65160, AT3G27320, AT1G49470, AT4G26490, PTB3, PEI1, AT1G22330, AT3G16230, IDD11, AT4G04953, MYB17, AT2G46787, CDF2, CEF, SmD3, AT3G61723, CSTF77, ARR11, SARK, GIP2,
NUDX25, RR5, IQD29, AT5G42690, AT3G01810, AT5G48630, AT2G27850, AT2G19572, LCR68, AT1G68400, AT1G70030, AT1G06050, AT3G01327, AT5G56369, AT1G65483, AT3G07450, AT4G32360, PRR9, ABCG22, AT3G61820, KNAT5, AT5G12460, AT5G66820, AT3G62790, AT1G55210,
AT1G77650, AT3G24700, AT4G10955, MAPKKK6, AT1G03040, UGT71B5, PSK1, MKK3, PAP2, XTH10, AT5G16700, DDI1, EMB2799, KUP5, AT3G51870, AT2G40081, AT3G44440, ZW18, MIR162a, CRF1, AT2G33170, AT5G19420, RABA1c, PSD, AT2G39790,
AT3G11860, AT5G41100, TY1, AT5G60610, AT5G38760, AT5G65880, AT1G70000, AT4G22280, AT3G28580, MAF1, FH8, PHT3;3, AT1G68820, OXS3, AT3G26470, AT5G42053, AT3G27330, AT1G02391, LCR15, AT3G12180, NIMIN-2, AT4G18590, SCR, NHL8, LBD4,
cPT6, AT5G08200, AT4G16750, AGF2, AT1G67800, NdhN, AT5G55560, AT5G24250, OEP7, RSR4, AT1G72860, XIF, PAP29, AT5G08660, HON5, AT5G01430, PLA2-ALPHA, EXPA6, AT3G48550, AT5G10950, AT4G10140, AT1G45403, SCPL15, AT1G06440, AT5G61890,
HAOX2, AT2G32750, AT1G51805, AT2G05050, CDF1, ENODL10, AT5G39471, AT4G00893, AT3G57220, AT5G64030, AT2G39240, AT5G43535, ABCI14, PLDGAMMA1, ABCC4, AT3G59210, ATRX, AT5G22920, MES16, SHN1, EIL3, AT4G03140, PLA-I{gamma}1, NIP2;1, AT3G26950,
AT4G17250, AT3G11230, STOMAGEN, AT3G28870, AER, AT4G26950, AT4G03120, AT1G17300, AT1G80245, AT2G42110, AT4G23110, CXE17, AT2G16019, AT4G09360, TED4, AT2G24696, AT2G38370, AT5G21970, PHS2, SLD2, MYB49, AT1G28305, AT3G42160, AT5G44350, AGP18,
AT4G02690, AT4G00960, AHP2, AT1G33250, AT5G55056, ROPGEF8, bZIP5, AT3G28610, AT2G28720, AT2G19010, KTF1, AT3G15356, AT4G19410, AT3G06435, PHB3, AT2G28315, KT1, PDF1, UBC29, CYP705A19, AT3G32160, AT3G54410, RPK1, PRL1, PDIL1-5,
AT3G30820, GolS1, MIR866, ABCG3, AT4G21520, AT4G25870, PES2, AT5G05795, AT3G12915, AT5G22930, PECT1, AT4G32030, AT3G62930, AT5G63135, PKS2, AT5G49410, ATG18D, BGLU28, WOX8, AT1G50080, AT3G45160, ACR1, AT1G54820, AT2G41980, DUF6,
AT2G34950, AT1G70250, AT1G50660, AT1G75400, AT1G29790, AT4G14090, AT2G03821, AT1G06550, MYB7, AT1G55800, AT5G42720, AT2G45750, CNX1, AT5G51650, AT5G03390, HB20, AT4G30820, AT2G03933, AT5G57710, GA2OX2, PRXQ, AT1G33607, NMD3, AT1G78865, AT3G09505,
AT5G18130, AT5G66930, NPG1, AT3G16020, RVE2, GOX2, AT4G27240, MIR395e, AT4G27890, GATL5, AT5G02930, CRY2, WRKY57, AT5G58787, AT5G17630, FDH, AT5G15260, AT3G06200, AT4G38480, MAP3KA, AT3G30235, AT1G64355, PGSIP3, CCR2, AT5G14920,
WRKY28, AT4G14380, AT1G63300, APO1, CSLA02, AT3G28700, AT1G57610, AT5G42350, AT4G01985, AT3G48570, AT2G05910, D6PKL1, AT5G46850, FUT11, LCR33, AT5G44582, AT1G32860, AT2G18780, RD26, AT1G77460, AT3G59460, PTAC18, AT4G35540, pde194, RL2,
AT5G63710, AT5G46200, AT1G51580, AT5G51920, PTR6, DMC1, AT1G74580, AT5G19700, VAM3, DEL2, AT4G20150, AT5G50115, TAS1B, CDPMEK, AT3G08620, AT3G18020, AT1G65342, AT3G59510, AT2G01023, AT1G30050, ARI15, AT3G47570, TRM13, YUC9, AT1G79420,
FUT12, AT1G05710, ARI9, RLP7, PTF1, AT3G32400, SNOR95, AT5G15265, AT1G29785, AT3G47070, WPP3, AT2G44360, AT3G49950, AT5G02540, AT1G24090, AT4G28811, AT5G58410, AT4G16447, AT1G68070, LCR3, NAT7, AT2G25670, TMK1, RLP37, AT2G38160,
AT5G16450, KT5, MIR398b, AT4G33830, AT3G46990, AT3G03770, GID1B, AT4G32475, AT2G38510, AT3G58730, AT1G49790, AT3G07115, AT5G60150, BG_PPAP, BIK1, NFU5, AT1G15670, AT4G11160, AT5G10290, RTFL21, AT1G02760, AT1G18773, CDS4, AT5G62800, AT1G74055,
AT4G16748, AAP7, FMA, AT1G06475, RBL4, AT3G12100, NF-YB2, AAP3, AT4G23370, AT3G62820, AT2G21210, AT1G02610, AT1G62250, AT5G41350, SPPL5, AT2G24230, AT1G54020, PSI-P, RABA4B, AT1G78820, AT4G32820, AT3G11490, AT2G42690, AT2G18930, AT5G49960,
PID2, AT5G23480, HSPRO2, LCR57, SEP4, NUDX27, AT5G03380, AT4G12820, AT5G42430, AT4G36560, AT5G01740, PYL11, AT2G22941, LOX4, AT2G05410, AT2G20784, AT4G24420, AT3G61898, AT1G25472, MPK16, RPS4, RL1, AT5G40860, WRKY8, AT5G02502,
AT3G17560, AT3G17490, FTIP1, GASA3, AT2G40590, IDD12, SPS1, AT1G15760, COBL2, AT2G33840, AT5G07360, TPL, AT1G62050, D27, WRKY32, AGL15, AT5G10820, mSFC1, AT3G44220, AT1G22520, AT5G48130, AT4G38520, AT3G47560, CYP715A1, CIPK17,
AT1G04880, ACA10, AT3G19035, AT1G72760, AT1G51200, AT2G34400, AT5G40960, AT3G13277, AT1G20800, AT1G01080, FRD3, AT2G39300, AT5G16610, AT2G29250, CPK29, AT1G30910, GLX2-1, AT5G03980, ARL2, AT2G23940, AT1G22230, RR18, AT3G22850, AT4G31248, AT5G20600,
AT5G42370, AT3G25580, AT5G12970, AT4G25600, MIR776, AT3G52610, AT5G44060, AT4G26390, AT3G07568, SK8, AT2G44670, CXE12, AT3G57950, AT1G75760, AT1G17080, AT1G53039, BG5, AT1G52700, AT2G31940, AT3G02560, AT4G18450, AT5G65005, AT5G07152, AT1G24130, AT3G02070,
HKT1, AT3G46570, AT3G47030, AT5G53140, ELO1, AT3G21140, BLH11, AT2G05830, AT5G14370, AT4G12950, MKK4, XTH7, ADR1, AT4G11670, AT1G20910, AT3G28530, AT4G29033, UBC35, AT4G22165, AT3G43610, MYC4, ATMND1, AT1G42980, AT1G30280, sks13,
ACBP2, ALIS1, AT5G65000, AT4G36190, AT3G55930, FQR1, HMGS, AT5G12470, GAE4, FD3, AT5G12150, AT2G15270, GCP2, AT2G37530, AT1G75800, AT2G48060, XPL1, AT3G57930, SUMO2, AT4G24780, AT4G27885, FAC1, AT4G19400, AT2G19320, PSBQA,
AT1G60820, AT3G55940, AT1G44160, pPLAIIIbeta, AT3G54680, AT1G73380, AT1G14480, AT4G37660, emb1381, EMB3006, AT3G23190, AT2G37520, AT3G14170, AT3G12760, NARA5, AT4G12825, AT1G02360, AT5G33330, AT1G18720, AT2G42140, RSL4, AT1G17340, AT1G20810, AT5G65170, PHT4;2,
AT4G14740, MEF29, NAC047, PP2-A10, CH1, AT3G48060, AT2G18410, KAN2, AT1G66490, MLO12, BGLU6, CYP71B32, XI-I, AT2G30450, AT4G38790, AT2G34810, PIN3, AT3G53560, AOS, ATSERAT3;1, AT2G42975, AT1G75090, JAZ10, GAUT13, AT3G15610,
BGLU7, LpxD2, SBT1.3, PAB8, AT1G03920, AT1G31772, EMB2024, DFB, AT1G05310, ACR8, AT5G01050, AT5G67170, AT4G30940, GSL04, TBL14, RGLG2, AT5G48940, AT3G32180, ATL4, AT3G25610, TRM24, RHA3B, NAC3, AT5G44950, RABG3c,
AT2G17320, AT1G63830, APK3, EXT12, AT1G29952, AT5G19830, AT3G45248, MES5, AT4G17670, PPa5, AT2G17080, AT5G59000, RHC2A, EDL3, AT5G48660, AT2G35736, OLEO3, AT4G00895, AT3G56370, AT1G54460, HSF4, CLC-A, EDA16, AT3G49140, AT1G64050,
AT5G41690, FZR2, AT2G42910, AT4G20300, AT3G05050, TOPP6, NRPD1A, AT3G03845, HGO, AT1G68970, CPK5, AT1G49310, TOPP5, AT5G01365, CYP98A9, AT5G47635, PAA1, AT5G02505, CHR38, THY-1, UCL1, AT1G20280, VAMP724, AT4G23040, AT2G35733,
AT2G03500, AT1G05320, AT3G56930, AT5G20860, AT3G53190, AT4G00955, AT3G59340, AT3G15300, MEE14, CPK2, AT1G64180, PRK1, XTH8, AT3G14410, CSN5A, AT3G52580, AT2G19540, TMT2, NAC080, AT5G66270, ELF4-L1, AT5G17960, GRP2, AT2G01913, AT3G44760,
FLA6, NAC095, AT3G17800, AT1G28570, AT2G48020, CYP71A25, AT2G24140, NRPB6A, CRK30, PP2-B1, AT4G35080, AT5G10020, AT2G36520, AT4G35270, AT2G03770, ARR7, AT4G19180, AT4G36600, OBP2, AT1G33480, AT1G26790, AT5G53750, AT3G18680, AT2G24380, AT1G27290,
CP12-1, AT3G46880, AT4G33040, UBC6, AT4G03230, AT3G50650, ABA4, NAK, AT2G20515, AT5G03445, AT4G23390, AT5G17850, AT1G24320, ROXY1, CYCA2;4, AT1G77020, NF-YA5, AT2G46630, XGD1, AT1G03620, PSK4, AT5G38960, AT5G47160, LOG3, AT1G04171,
AT5G47060, AT5G51570, CRLK2, HSP60, GRI, ARF4, AT1G28120, AT1G49975, AT5G17700, HXK3, AT1G65050, AT5G13770, APG7, AT1G61600, HMGB6, AT4G02200, AUG7, AT2G18162, AT4G18340, AT5G39581, AT2G18740, AT1G49230, CNGC15, CDPK6, MYB113,
AT2G22201, AT3G06145, AT5G53930, AT3G25233, AT4G09965, AT1G69990, NRP1, AT5G58640, SSL3, AT3G26934, AT5G24390, ATECP31, CSY2, NPX1, AT1G29025, AT3G51290, AT5G48515, AT4G33740, AT5G45200, AT2G41620, AT5G45560, AT3G07930, BPM2, AT4G21970, AT2G34700,
MET18, AT2G32885, AT1G79170, AT2G14810, HS1, AT5G26280, TRM31, AT1G72590, AT2G41905, AT3G06090, MAKR5, AT5G55380, AT1G75710, AT5G37478, AT4G20980, CLT3, sks18, AT1G19010, MEKK1, XYP2, HA9, SUC5, AT5G55507, AT5G40640, AT5G54360,
AT3G11880, LYK3, ENT6, AT5G58120, AT4G16050, LEA4-5, APL4, TPS7, MYB37, RAT5, RHD1, AGL13, AT5G35698, IQD22, AT4G16610, NET1A, AT3G46110, AT1G27170, AT3G27230, FUT2, AT4G16030, RHA1A, AT2G02900, tny, AT3G16880,
AL6, AT3G48830, AT4G08039, AT5G03130, AT1G56050, AT4G20970, AT5G58000, ZIFL1, NF-YC9, AT3G26490, AT5G59540, AT4G28430, AT5G64130, AT3G08650, AT3G57160, AT1G33680, AT5G60590, BEE2, MIR160b, AT4G38780, RGS1, HCF243, AT5G11460, CKB4, AT4G35500,
AT1G15640, AT4G05497, AT1G55160, NAC036, RHS19, AT3G21540, AT5G62960, ALDH3H1, AT2G18570, AT2G24545, AT4G15700, AT1G11970, AT2G15170, SOS3, MIR168a, AT2G26390, RBL2, CYP705A25, UBP16, AT5G01110, GRP23, SAP18, WIH2, CLE17, AT5G58680,
UGT74D1, MEE32, AT3G21310, AT3G27290, HSFB4, AT1G49050, AT1G08670, AT5G57840, UGE3, AT4G38050, AT1G74860, AT1G62690, ATCSLC08, AT2G34340, AT2G01970, AT3G06890, PP2-A1, SAM1, ATK2, AT5G53410, MIR849, AT1G61760, AT4G27590, AT2G27420, AT3G51710,
XIP1, AT3G61825, AT5G48900, AT4G14342, PAG1, AT1G63740, AT1G27135, ETO1, AT1G27900, AT4G19830, SHA, AT4G34220, LOX3, GulLO4, AT4G33890, CSY3, AT1G80831, MYB56, AT3G05725, AT1G09300, AT5G48970, AT4G28080, SRF2, AT3G13800, AT3G06410,
HB-2, AT1G67720, AT1G74545, AT1G54310, AT5G37310, SRF1, NFU4, AT3G17400, bZIP19, AT4G11440, AT3G03510, AT1G51890, ZFP8, AT5G46220, AT3G48660, MYB119, scpl47, AT1G55530, AT5G47150, AT3G41761, AT5G49334, AT3G11773, AT1G04684, PIRL1, AT5G42405,
AT3G48980, AT1G68980, AT2G27228, AT2G37930, AT5G64830, AT2G41250, OPCL1, SD2-5, AT5G25990, AT3G62080, AT1G53010, AT5G48570, MYB16, TCP24, AT1G14686, GRF3, AT4G01455, AT1G21530, AT4G08967, TAS3b, AT1G08165, CB5-C, AT5G62890, AT1G24570, AT5G27760,
DJ1D, AT3G44955, AT3G24610, AT1G11370, MBD5, AT3G17500, cwINV6, AT2G47250, ABCB15, WRKY21, AT2G32280, CYP705A21, CLE25, AT5G49280, AT5G05020, AT4G09160, AT5G09800, AT1G55360, TOC34, AT3G47910, AT1G29965, AT1G53980, AT2G20723, FAF2, AT2G30160,
AT5G45740, NAC028, AT1G65710, AT5G61330, AT3G08610, AT1G44890, PPAN, GP ALPHA 1, MYB36, SEC, AT1G72720, AT1G69170, GONST5, RCF3, AT3G53590, PPC1, AtIPCS2, CHX10, KAC2, PIP1C, AT3G46630, AT1G13480, AT1G76250, AT1G64235, AT1G21740,
ELF3, AT2G32730, AT1G69252, PERK1, AT5G50010, AT2G23440, ZFP1, RIC7, sks11, AT3G20900, AT3G55520, AT4G02540, MIR394b, MES15, RTFL7, AT4G22980, PRXCA, AT2G05580, AT5G63260, MYB84, AT2G05330, LP1, SOG1, PDF2.1, GLTP3,
RTFL10, WOX7, AT2G05310, AT3G50808, GAI, AT3G02120, AT5G43230, AT4G11270, AT5G24220, RBL14, AT5G56590, MBD12, DAR2, AT3G47250, VPS46.2, QUL2, AT3G62460, BLH7, AT4G17990, AT5G37960, AT3G15650, AT5G40530, MGT9, ADNT1, AT3G05570,
CYP708A2, ZIF1, LKP2, AT1G08315, AT4G16090, IDD14, ZPR2, AT1G27461, AT1G67050, UBP13, BRCC36A, AT1G17150, AT1G67238, HRB1, AT3G05937, AT3G01325, AT2G32650, AGL62, AT1G75060, AT3G06142, MIR390a, AT4G36840, ENODL9, ZAC, MAKR2,
ATG18G, CHX18, AT5G53570, AT3G58630, ABCB3, AT5G22310, AT1G58590, NF-YB8, AT2G40630, AT1G07990, AT2G22345, AT5G38895, MYB61, AT2G02890, HVA22B, EDA40, AT3G10190, AT2G22080, AT1G55475, ATH1, AT4G23870, AT5G21910, NAC049, AT1G63480, OVA2,
AT5G14480, AT5G64572, AT4G04180, AT1G56400, AT4G25150, AT2G04045, CYP78A9, AT3G50010, XTH28, AGL82, ENGase85A, AT5G07910, PRMT4A, AT1G56230, PGK1, WRKY17, AT1G20530, AT5G08250, AT5G10530, AT3G24110, MSRB7, NRAMP1, AT4G04972, CSLG2, AT3G43890,
PIP5K2, AT1G20120, LFY, AT3G55080, AT3G13990, AT4G09150, AT5G53500, CDPK9, GSL11, AT1G26550, AT-P4H-1, AT1G47765, AT4G28780, AT3G25240, AT3G16330, AT3G47341, AT3G49142, AT1G27385, GLTP2, PYL4, AT2G31335, AT3G21950, PAN, MLO10, NAC014,
AT3G14260, AT5G43000, ORP4A, AT4G03010, AT2G37150, AT5G03110, AT4G37550, ZIP1, AT3G15740, AT1G61750, AT5G45745, AT3G58800, AT5G65250, POLGAMMA2, CAM8, AT4G23770, AT5G07810, AT5G38010, AT5G01380, AT5G61412, AT5G22540, AT5G45320, AT5G26090, AT1G80220, STN1,
AT5G60142, AT4G04315, AT5G24760, AT3G16280, AT1G04330, TRM26, AT3G49990, AT4G18930, AT5G56790, TCX2, AT3G05540, HCT, MIR839, AT1G02740, AT3G50040, AT2G01275, AT2G43340, AT5G43200, AT5G67460, HIR2, VPS34, AT4G30670, AT1G69580, UGP2, AT1G67650,
FWA, EDS5, AT5G66600, AT3G07500, ERD2, AT3G13898, AT5G11500, AT4G09130, AT1G29240, AT2G17442, AT4G36750, AT5G41640, AT5G17847, AT1G61350, PUB23, OFP16, AT1G76405, SCA3, AT1G61980, AT1G33790, AT5G20500, MIR395f, CLE16, AT2G27270, AT1G09470,
EDA34, AT3G61310, AT5G20885, AT2G24390, PGSIP1, AT5G40970, AT5G50900, AT5G59050, ALDH2B7, ABCB11, GSTU3, AT5G15790, AT5G58610, AT4G04200, AT4G37030, AT3G56480, AT2G14870, bZIP70, RIP1, SAG101, AT4G26582, AT4G00840, AGL95, AT1G56660, AT5G23170,
CM1, AT1G21835, UMAMIT22, AT2G40233, AT5G42250, AT1G68780, AT3G01060, RPK2, SKOR, GDU4, NKS1, HK1, AT3G53440, KNAT4, AT5G11780, AT2G46890, ABCB13, AT3G42940, AT3G12470, AT3G23300, AT1G49360, ILR1, AT3G56590, TOC1, AT1G13920,
AT2G43990, AT3G59450, AT2G28085, AT3G21470, AT4G19380, emb1692, AT1G23910, AT2G01010, AT2G16210, PSY1R, AT5G25840, AT1G18770, CPK21, SMP2, AT2G38250, AT3G47400, AT1G78265, AT1G67120, AT1G11160, AT3G03570, AT3G47210, AT2G03740, ATE1, DSEL, GATA19,
AT1G44020, CDC20.4, TBL26, MIR822, AT1G28080, AT4G36970, LAC2, AT1G48730, AT3G18420, AT2G05270, AT4G16260, emb2731, AT3G55240, AT3G54400, AT5G19430, ABCG14, TBL43, TBL1, AT4G36180, AT4G37900, LTI30, UGE1, AT1G66500, BES1, CYP88A3,
ORC3, AT3G22070, AT5G10625, TFL1, AT4G11690, AT1G77840, AT2G19440, AT3G01690, AT3G57600, SGR2, HB22, NADP-ME3, NAC101, MSL5, NAC097, LpxB, LCR27, AT3G54120, AT2G35155, AT3G53930, AT1G57980, AT5G43210, KAN3, AT5G01200, AT2G14160,
AT5G23370, AT2G04675, AT4G16105, AT3G03828, AT3G10130, AT2G16980, CRF10, VPS26B, G6PD1, AT4G02620, AT3G21410, AT2G37600, AT2G17723, MLP168, TRP1, AT5G50220, AT5G65980, AT1G80520, AT1G74440, RRP41L, AT5G54950, AT5G04670, AT3G47130, AT5G11020, AT2G41800,
THX, mtLPD2, MPK9, SERK5, AT5G03820, AT4G23720, AT1G02952, BSK5, AT5G04680, DELTA-OAT, AT1G51520, AT1G53400, AT2G13840, AT3G56810, AT4G27480, RHS8, AT5G64190, AT3G52072, AT3G19030, AT2G32710, AT1G67340, AT2G34140, AT1G56418, AT2G22760, SYD,
AT4G00320, CEP1, AT2G36430, AT2G28480, ARLA1D, AT1G69290, AT4G13261, AT3G16800, MYB11, LCR34, PRK4, CSLA03, RTFL2, UMAMIT45, AT4G30250, SPL4, AT3G13061, AT1G70740, ABCC12, AT5G44306, AT3G21610, AT5G44720, AMI1, LCR48, AT3G05545,
AT1G43145, LIF2, AT1G66760, AT2G19700, AGP24, AT4G37022, AT5G44770, AT2G11620, AT5G44575, AT1G19480, HAP6, AT4G15790, AT1G24420, UBC30, MBD9, AT1G01073, PAM1, DGK2, AT1G13940, ARR15, SHR, GS2, AT4G16695, AT3G54290, ATARD2,
FTSH6, ZAT11, AT5G09461, LCR31, TET5, AT4G27660, MKK7, AT3G62530, AT4G02630, AT1G16515, BLI, AT5G08650, AT4G24750, AT4G17650, HB32, AT5G56990, MYB3R2, AT4G32785, AT3G52330, AT1G06210, AT4G38670, AUG2, CYCD3;3, AT5G16680, AT4G34750,
AT5G49900, AT5G23830, SC3, ECT1, FD4, ACR4, AT4G34881, PEX11A, EMF1, KUP6, MES3, ARO1, AT3G01750, AT2G20721, PAP22, MIR824, AT4G10650, LIP1, ILL1, AT5G18403, AT4G29680, AT4G33700, AT2G23790, AT4G19760, AT1G01660,
AT3G14880, GLU1, AT4G27870, ALAAT2, AT2G42320, SWC2, DL1C, AT2G30984, AT5G17233, AT3G27416, AT3G45275, AT2G39400, AT1G22180, AT1G09812, ABI1, AT5G02580, AT4G15650, AT1G48210, AT4G10130, NDPK3, AT3G57210, AT1G67623, PnsB2, AT3G26511, AT1G14470,
SDF2, AT5G55270, AT5G42360, LOL2, bZIP16, AT3G57120, CLL2, AT3G44830, J2, CID8, BBX17, EPR1, GF14 PHI, AT1G77560, EMB2217, MAKR3, AT1G35350, AT3G19470, AT5G23360, LRX1, BRX-LIKE3, SHV3, EFE, TCP4, AT3G42770,
APR2, AT1G12050, AT4G10260, SWEETIE, DFO, GT2, AT5G26710, AT2G32090, LNO1, AT2G31210, VHA-A3, SRS3, AT1G11380, LCR7, AT5G18980, AT5G57580, AT1G75260, AT3G01490, ZIGA4, AT1G29670, AT5G17470, NFD4, AT1G09480, SIP2;1, AT1G15757,
CMPG2, AT5G03830, CSLD2, AT2G36724, AT3G15970, PIN1, AT2G44280, NF-YA6, AT3G18640, AT1G28395, ARO4, AT5G61190, AXR4, AT1G30016, AT1G75295, AT1G33050, RHL1, AT5G67120, AT4G18465, PXY, AT5G26730, AT1G29195, TRM7, AT1G03220, AT1G53163,
AT5G53740, AT5G47730, AT1G05140, AT1G58110, AT1G48530, SIGA, AT3G53430, AT4G26540, AT5G54210, MSL9, AT5G47170, AT5G26630, AT1G72140, AT1G31240, CLE19, AT1G27190, AT2G21680, AT3G42155, AT4G31360, EHB1, RIBA3, AT3G25190, ROPGEF11, XERICO, AT3G04000,
AT1G79520, AT5G43390, ABCG5, SGR5, AT1G78810, AGP31, CBSX6, MYB59, AT2G22730, PAP17, AT1G25570, AT2G31820, ATL9, AT2G37220, AT1G07710, AT3G21340, AT3G22436, BCAT7, AT1G03050, AT1G70960, AT2G45360, ASE2, AT5G40710, AT1G61165, AT5G20810,
AT2G05294, AT1G09550, AT2G38090, PAD3, MYB55, AT3G11420, PYE, AT3G56230, AT1G13485, AT4G00305, AT2G25650, VDD, MIR166c, TADA, AT1G20770, ADF5, AST56, MT2A, AT1G16750, AT5G54240, AT1G14205, AT3G60650, CPN60B, AT2G26340, AT2G47670,
AT1G29530, CCOAMT, AT5G04500, AT1G16650, UPB1, EIF3A, AT1G53800, AT2G03955, MIR160c, AT5G15948, XTH9, AT5G47800, AT4G21260, AT1G49475, PCB2, CIPK8, BRXL4, AT5G59790, AT5G20610, CLPR1, ATL5, AT3G43230, AT4G33960, ABCG4, AT2G14270,
AT5G18310, AT1G77405, BZO2H1, AT1G13930, IDD16, AT5G14160, BOB1, AT5G25770, AT4G22940, NPH4, NAC044, AT1G80690, GLX1, AT1G74010, AT4G22170, MEE21, AT1G22440, FRUCT5, AT1G13200, AT3G02890, AT4G30020, VSR6, MYB102, AT5G22190, AT2G01370,
AT2G02880, ALB3, AT1G25500, AT3G61690, AT5G54720, AT5G18260, CYP86A4, ASHH4, LARP1a, AT3G03460, AT5G13880, AT1G35150, AT1G63295, RPT6A, AT1G04645, AT3G49150, AT5G42203, AT3G13480, AT2G32788, TT16, TAP38, ICDH, AT5G28470, Nek7, AT1G75510,
AT1G36622, AT3G55390, AT1G53430, AT4G13730, AT1G73780, AT4G13266, AT4G16560, BLT, AT5G43755, AT1G19330, CYP78A8, AT1G63960, ALE1, AT5G53880, AT4G13600, AT3G10930, AT1G07650, AT1G80640, AT3G45200, AT3G45810, BMY3, AT4G34960, IREG1, CLE18, AT3G18050,
AT2G05360, AT5G05365, NRB4, AT3G62270, HRS1, AT5G28960, KAT1, AT2G41910, WAVH1, AT1G32720, AT5G08670, AT3G19460, AT1G62850, AT1G77940, Hop1, GNA1, AT1G27050, AT3G61670, CYP96A9, AT4G39753, FtsHi1, AT3G23930, AT1G65032, AT5G19960, AT1G69910,
AT4G39750, AT2G42720, AT3G23200, AT3G03350, AT3G14595, AT3G49115, AT2G34110, CKA1, CPK17, BBX26, AT5G43460, NADP-ME2, HTA2, AT4G05220, AT1G62350, AT1G70780, AT1G68160, AT2G21670, CKX6, ATLP-1, AT5G12890, AT5G42660, LAG13, AT1G11710, AT5G48680,
AT5G38690, AT1G23700, PFK5, MIR829, AHL22, AT2G03250, CRK2, AT2G35280, ROPGEF10, AT2G20722, AT1G30060, AT1G07380, AGP10, AT5G03990, EC1.4, AT1G80450, LPP2, WIP1, AT1G80700, AT2G18180, AT4G19880, SNF4, AT5G01300, QWRF2, EXPB4,
AARE, AT5G47610, AT4G15420, AT1G05950, AT4G17565, ABCC5, AT3G04855, RKP, AT4G30630, AT3G51720, NOI, AT2G16018, AT2G45300, DHS1, QRT3, AT1G53070, AT1G66860, AT1G06890, EXO70H4, AT3G63340, AT2G33400, NDPK2, PPX2, AT1G11820, WRKY59,
CALS1, SAUR36, AT1G30660, AT1G29951, AT2G37975, MYB79, AT5G59450, AT4G13030, AT1G16210, AT1G45170, AT5G14150, ELF4, AT5G05985, CESA9, AT2G37100, GLYI8, AT4G22212, AT1G36380, AT5G42910, HAB1, AT4G12405, AT1G56180, AT5G49320, GSTU13, AT3G13900,
AT5G14210, AT4G22770, PIP5K4, AT4G00940, SFC, STT3A, ARABIDILLO-2, AT2G05645, bHLH071, AT5G52430, AT4G29100, AT1G43171, AT3G02715, J8, AT4G26675, AT1G17570, AT5G51560, AT3G29050, AT4G29110, ECHIA, RAP2.2, AT5G40700, MYB20, UGT78D3, ABCC3,
AT5G49470, AT5G06370, AT3G03270, ABCG25, AT2G10020, AT3G57720, AT5G38310, AT1G57540, SETH6, AT2G21220, AT5G26080, IAA2, EMB2719, AT3G07870, ARF16, AT3G28620, SULTR3;5, AT5G46874, BBX8, AT5G43680, AT1G47497, SPL10, AT1G16630, AT3G59680, AT5G55830,
SPL, AT1G20220, AT1G50100, AT5G52750, AT5G56430, AT5G63020, PDE345, ATM, UPL1, AT5G27530, AT1G52820, AT1G06450, AT3G20230, AT2G15980, WRKY47, AT2G35330, SNAP33, AT5G67490, HDG4, AT1G04990, DXR, AT3G10880, MOD1, AT1G11362, AT2G23070,
AT1G44542, AT1G11070, AT5G54980, AT1G79640, CAD1, AT1G80040, AT1G30740, AT1G43910, AT4G31240, AT4G33130, TRM15, AT1G53450, BGLU9, AT2G05803, AT3G61210, AT1G47310, AT3G49210, PKT3, ATCHX8, AT5G22550, HSFA8, MS1, MIR831, MSL6, AT3G22520,
AT4G32700, AT3G01710, SP1L4, LBD15, LCR39, LUP1, CLE9, AtPOT1a, AT1G26680, GGT3, AT1G16520, MGL, AT4G15660, ALDH10A8, DA1, FMO GS-OX3, SIS, AT3G28310, ASG5, AT5G40830, AGD8, NET1B, AT5G09345, AT1G25230, ABCB28,
AT4G00160, HBP1, NAPRT1, RABA1d, AT3G15700, AT2G37435, ADF7, SYTD, AT1G61370, AT5G19740, AT3G60960, AT3G54740, BBX13, COP8, AT5G18500, ROPGEF5, SRG1, sks9, BPM1, AT2G30700, AT5G53270, AT1G05550, LDA, UMAMIT20, AT3G23955,
AT5G49040, AT3G59926, AREB3, CJD1, AT1G71900, MTO1, NAC057, RGF2, AT5G59660, scpl35, NDB1, AT5G49170, WNK7, AT5G43960, BCE2, AT1G29540, CLE22, AT4G37235, AT4G30500, POLGAMMA1, AT3G45570, AT1G62160, AT5G01660, AT2G30940, VIM5,
PHB, AT1G72110, LBO1, ALDH2B4, AT3G13660, PGDH, AT1G10590, AT1G23270, AT3G05940, LNG1, AT3G57400, HIPP22, AT5G39850, ATMPK13, ATMYC1, CYP72A11, AT1G04320, CAM5, AT5G44260, AT2G30220, AT2G47020, AT4G31740, AT4G27435, AT2G42360, STH,
CNGC3, AT4G08260, APRL6, AT1G14040, AT5G23460, CYCD3;1, AT2G33420, YSL3, OPS, NAC077, AT1G59453, CYP77A4, AT3G25090, AT1G70550, AT3G63050, SDG37, AT4G29035, SUR1, AT1G07700, AT4G38730, CUL2, AT2G27280, AT1G53035, RIP4, AT1G30820,
AT5G10278, PBE1, AT3G20885, AT2G04050, AT3G22720, CHX9, RGE1, AT3G21360, BRI1, IAR3, AT3G20966, AT1G34575, CTF7, AT4G33160, AT1G50691, AT2G23945, ATBETAFRUCT4, AT1G70120, AGL56, AT5G54067, AT2G37160, AT1G13570, AT4G37250, AT5G45720, AT1G65481,
AT2G27402, PRPS20, AT1G12930, AT2G43865, AT5G53144, AT5G43790, AT4G39790, AT2G33830, AT3G09360, WRKY3, MIR166e, PAC1, SR34b, ABCB6, RIN4, PER4, MIR828, AT4G17760, AT4G10925, AT5G49665, AT5G40540, AT3G15260, AT5G11360, AT3G58230, ECT11,
AT1G44120, AT5G10540, AT5G28040, AT2G30960, GH9C2, ATG8B, AT5G06470, MIR862, AT1G52857, AT2G24020, MYA1, AATP1, PP2-B5, AT2G35880, GATA5, JAL34, TPS4, AT3G27400, AT3G22100, AT4G28800, AT4G03115, AUG3, AT1G50830, IRX15-L, AT2G27140,
AT1G08050, XERO1, AT4G39840, BON2, AT1G21800, AT1G80630, AT1G18340, COL9, AT1G75891, CRF4, AT1G27200, AT1G77885, AT1G73066, AT2G41960, PUP12, AT5G65600, SWEET1, AT1G52900, AT5G64650, AT2G39630, XCP2, AT4G39470, SCY1, FOA1, AT5G50012,
HSD2, TT12, AT2G24700, TRFL6, AT4G13720, AT3G19235, EIL2, AT4G31030, SYP112, CIP1, FH6, AT2G36950, VIP4, LCR29, AT1G11950, CCB1, AT1G47330, ATBRXL2, AT5G50860, 3BETAHSD/D1, AT3G02500, AT2G03780, MSR2, AT5G07710, AT3G27340,
PMD2, PUX3, AT2G34186, AT5G43455, AT1G32090, RHB1A, RALFL13, ACT8, AT2G47790, TGG1, PP2-B12, SGR9, AT1G09645, RLP46, AT3G13662, AT1G06360, AT4G35987, OTP43, AILP1, AT4G39230, AT1G67660, UBA1, PnsB4, AT1G65720

Regulon: CDF3 binding targets
Family: C2C2dof
Product: cycling DOF factor 3
GEO sample: GSM1925187
